Organism: Sus scrofa
Source: Gene Ontology annotations
Aspect: molecular function
Evidence codes: IEA electronic annotation

Genes annotated directly (2):
- GTF2F1: enables, IEA
- GTF2A1: enables, IEA

Further genes annotated to more specific terms (13):
AHR CTDP1 EDF1 ERCC1 ERCC4 ESR1 FBL FOXF2 GTF2E2 LOC102165761 NOP58 TAF7 ZNHIT6

GO term: RNA polymerase II general transcription initiation factor binding
Binding to a basal RNA polymerase II transcription factor, any of the factors involved in formation of the preinitiation complex (PIC) by RNA polymerase II and defined as a basal or general transcription factor.
Identifier: GO:0001091
Synonyms: RNA polymerase II basal transcription factor binding
Parent terms: is a RNA polymerase II complex binding; is a general transcription initiation factor binding
Child terms with annotated genes: TFIIB-class transcription factor binding (2); TFIID-class transcription factor complex binding (7); TFIIF-class transcription factor complex binding (2); TFIIH-class transcription factor complex binding (3)
